PIGR
Homo sapiens, Harmonizome dataset Pathway Commons Protein-Protein Interactions

polymeric immunoglobulin receptor. This gene is a member of the immunoglobulin superfamily. The encoded poly-Ig receptor binds polymeric immunoglobulin molecules at the basolateral surface of epithelial cells; the complex is then transported across the cell to be secreted at the apical surface. A significant association was found between immunoglobulin A nephropathy and several SNPs in this gene.[provided by RefSeq, Sep 2009] (NCBI Entrez Gene Database, 5284)

Link: http://www.ncbi.nlm.nih.gov/gene/5284
Set type: interacting protein
Association: protein-protein associations from low-throughput or high-throughput protein-protein interaction data
Measurement: association by data aggregation

Genes (196):
A2M, ACP2, ADGRE5, ADNP, AGGF1, AMBRA1, AMY2A, AP1M1, APMAP, APOA1, ARB2A, ASAH1, ATP1B3, ATP6AP1, BSG, BTD, BTN2A1, BUB1, BUB1B, CCL5, CCND2, CCND3, CD109, CD276, CD36,
CD44, CD79A, CDK6, CDKL3, CDKN2A, CDKN2B, CDKN2C, CDKN2D, CIZ1, CLN5, CLPTM1, CLU, COL5A1, COLGALT1, CREB3L2, CRTAP, CTSD, CTTNBP2NL, DCAF7, DEFA1, DMBT1, DNASE2, DPP7, DSG1, DSN1,
DYNC1H1, DYNC1I2, DYNC1LI1, DYNC1LI2, DYNC2I1, DYNC2I2, DYNLL1, DYNLL2, DYNLRB1, ECE1, EMC1, EML3, ERO1A, EYS, FBN1, FBXO30, FBXO38, FGA, FGB, FKBP10, FKBP9, FOLR1, GAA, GBA1, GLCCI1,
GLMP, GNS, GPHN, GUSB, HDAC2, HEXA, HMMR, HP, HSPA13, HYOU1, IFFO2, IGF2R, ITGA3, ITGA5, ITGAV, ITGB1, KANK1, KANK2, KDM1A, KNL1, KNSTRN, L1CAM, LAMA5, LAMC1, LAMP1,
LAMP2, LGALS3BP, LNPEP, LTF, M6PR, MAN2B1, MAPK15, MARCKS, MASTL, MIS12, MOB4, MORC3, MPO, MTPAP, NCEH1, NCSTN, NDC80, NEK9, NOMO1, NPC1, NSL1, NUF2, NUP210, P3H1, P4HA1,
P4HTM, PCYOX1, PDCD10, PIGS, PIGT, PIP, PLA2G15, PLOD1, PLOD2, PLOD3, PLXNB2, PMF1, PODXL2, POFUT4, PPP2CA, PPP2CB, PPP2R1A, PPT1, PRKAR2A, PSAP, RAB3B, RAD21, RCOR1, RCOR3, SACK1D,
SCARB1, SCARB2, SEL1L, SERPINA1, SETD3, SGK1, SGSH, SIAE, SKP1, SLC3A2, SMAD6, SPAG5, SPC24, SPC25, SSR1, STK25, STOM, STRIP1, STRN, STRN3, STRN4, STT3A, STT3B, SUMF1, SUN2,
TF, TFRC, TLK1, TLK2, TMX3, TP53BP1, TPBG, TPP1, TREML2, TRPS1, TSPEAR, TUBB, TUBB4A, TXNDC15, VPS37C, WDR33, ZMYM2, ZMYM3, ZMYM4, ZNF609, ZWINT
